# descending aorta development

Organism: Bos taurus
Source: Gene Ontology annotations
Aspect: biological process
Evidence codes: IEA electronic annotation

The progression of the descending aorta over time, from its initial formation to the mature structure. The descending aorta is the portion of the aorta in a two-pass circulatory system from the arch of aorta to the point where it divides into the common iliac arteries. In a two-pass circulatory system blood passes twice through the heart to supply the body once.

Genes annotated directly (1):
- CHRD (chordin): involved in, IEA

Identifier: GO:0035906
Parent terms: is a animal gross anatomical part developmental process; part of aorta development
